# regulation of Arp2/3 complex-mediated actin nucleation

Organism: Xenopus tropicalis
Source: Gene Ontology annotations
Aspect: biological process
Evidence codes: IBA biological aspect of ancestor; IEA electronic annotation

Any process that modulates the frequency, rate or extent of actin nucleation mediated by the Arp2/3 complex and interacting proteins.

Genes annotated directly (1):
- ap1ar (adaptor related protein complex 1 associated regulatory protein): acts upstream of or within, IEA

Genes annotated directly: involved in, IBA (6):
arfip1, arfip2, carmil1, carmil3, LOC100491722, pick1

Further genes annotated to more specific terms (5):
wasf1, wasf2, gmfb, wasf3, gmfg

Identifier: GO:0034315
Parent terms: is a regulation of actin nucleation
Regulates: regulates Arp2/3 complex-mediated actin nucleation
Child terms with annotated genes: negative regulation of Arp2/3 complex-mediated actin nucleation (2); positive regulation of Arp2/3 complex-mediated actin nucleation (3)
